Organism: Homo sapiens
Source: Harmonizome dataset HuBMAP ASCT+B Augmented with RNA-seq Coexpression
Set type: cell type
Association: gene-cell type associations from curated genetic association studies
Measurement: association by various assays and literature curation

Genes (8):
CCR3, CLC, CPA3, GATA2, HDC, IL3RA, IL5RA, MS4A3

Set: Blood_CT2_basophil
